Set: Abnormal Diaphysis Morphology
Species: Homo sapiens
Database: Harmonizome dataset DisGeNET Gene-Disease Associations
Description: An abnormality of the structure or form of the diaphysis, i.e., of the main or mid-section (shaft) of a long bone. (Human Phenotype Ontology, HP_0000940)
Link: https://www.disgenet.org/browser/0/1/0/C4021787
Set type: disease
Association: gene-disease associations curated from genetic association studies
Measurement: genetic association by data aggregation from genome-wide association and other genetic association studies

Genes (11):
ANTXR2, COL11A1, COL11A2, GJA1, IDUA, IFT122, IFT43, IFT52, RPS6KA3, WDR19, WDR35
